Cell type: Natural killer T(NKT) cell, Peripheral blood
Species: Homo sapiens
Database: CellMarker 2.0
Papers: Flow Cytometric-Based Analysis of Defects in Lymphocyte Differentiation and Function Due to Inborn Errors of Immunity. Frontiers in immunology 2019 (PMID 31552044) | Single-cell landscape of immunological responses in patients with COVID-19. Nature immunology 2020 (PMID 32788748) | Early IFN-α signatures and persistent dysfunction are distinguishing features of NK cells in severe COVID-23. Immunity 2021 (PMID 34592166) | Mesenchymal stem cell treatment improves outcome of COVID-19 patients via multiple immunomodulatory mechanisms. Cell research 2021 (PMID 34702946)
Tissue: Peripheral blood
Condition: normal

Marker genes (7):
- CD3: experiment (PMID 31552044)
- CD3E (CD3 epsilon subunit of T-cell receptor complex): experiment (PMID 32788748)
- STMN1 (stathmin 1): experiment (PMID 34702946)
- TRAC (T cell receptor alpha constant): experiment (PMID 34592166)
- TYROBP (transmembrane immune signaling adaptor TYROBP): experiment (PMID 32788748)
- Vα24: experiment (PMID 31552044)
- Vβ11: experiment (PMID 31552044)
